Phenotype: hypodermal muscle cell of larval abdominal 5
Species: Drosophila melanogaster
Database: FlyBase phenotype annotations (phenotypic class, or the anatomical structure affected)
Description: Any muscle cell (FBbt:00005074) that is part of some hypodermal muscle of larval abdominal 5 (FBbt:00058627).
Identifier: FBbt:00000817
Parent terms: is a hypodermal muscle cell of A1-7; part of hypodermal muscle of larval abdominal 5
Child terms with annotated genes: abdominal 5 acute muscle cell (16); abdominal 5 oblique muscle cell (9); abdominal 5 longitudinal muscle cell (9); abdominal 5 transverse muscle cell (10)

Genes whose perturbation gives this phenotype (1):
- pros (prospero): pros<14> PMID:8287801

Further genes annotated to more specific terms (23):
ab, ap, Dr, drl, Egfr, eve, Fas3, htl, if, insc, kn, LanA, mys, N, numb, pon, rho, spdo, spi, Tig, tin, vn, wg
